positive regulation of fibroblast growth factor receptor signaling pathway
Mus musculus, Gene Ontology annotations

Any process that activates or increases the frequency, rate or extent of fibroblast growth factor receptor signaling pathway activity.

Identifier: GO:0045743
Synonyms: positive regulation of FGF receptor signaling pathway; positive regulation of FGF receptor signalling pathway; positive regulation of FGFR signaling pathway; up regulation of fibroblast growth factor receptor signaling pathway; up-regulation of fibroblast growth factor receptor signaling pathway; upregulation of fibroblast growth factor receptor signaling pathway
Parent terms: is a positive regulation of signal transduction; is a regulation of fibroblast growth factor receptor signaling pathway
Regulates: positively regulates fibroblast growth factor receptor signaling pathway
Aspect: biological process
Evidence codes: IBA biological aspect of ancestor; IDA direct assay; IEA electronic annotation; IGI genetic interaction; IMP mutant phenotype; ISO sequence orthology; ISS sequence or structural similarity

Genes annotated directly (10):
- Fgfbp1 (fibroblast growth factor binding protein 1): acts upstream of or within, IGI with Fgf7 (positively regulates fibroblast growth factor receptor signaling pathway) PMID:15806171
- Prkd2 (protein kinase D2): involved in, ISS; IEA; ISO
- Pdgfb (platelet derived growth factor subunit B): acts upstream of or within, IDA (positively regulates fibroblast growth factor receptor signaling pathway) PMID:18559345
- Itgb1 (integrin beta 1 (fibronectin receptor beta)): involved in, IEA; ISO
- Nrxn1 (neurexin I): involved in, ISO
- Fgfbp3 (fibroblast growth factor binding protein 3): acts upstream of or within, ISO
- Nptn (neuroplastin): involved in, ISS; ISO
- Smoc2 (SPARC related modular calcium binding 2): involved in, ISO
- Ctnnb1 (catenin beta 1): acts upstream of or within, IMP PMID:18231602; IMP (positively regulates fibroblast growth factor receptor signaling pathway) PMID:18533146
- Dstyk (dual serine/threonine and tyrosine protein kinase): involved in, ISS; IBA; IEA; ISO
